Gene set: paracentral lobule, anterior part, left
Species: Homo sapiens
Database: Harmonizome dataset Allen Brain Atlas Adult Human Brain Tissue Gene Expression Profiles
Set type: tissue
Association: gene-tissue associations by differential expression of gene across tissues
Measurement: gene expression by microarray

High expression (1101):
XRCC4, RFXAP, CD93, TDO2, PC, TRUB2, SLC38A8, SLC35E2B, PSMC3, LDHC, RRP12, ABCF2, TUBAP2, SNRNP25, TSR2, POLR2E, TFPT, SARS1, GBF1, AHSA1, NFS1, HPS1, ABHD17AP4, FAM209A, ARHGAP25,
TEX29, VILL, NABP2, WDR74, CSN1S1, ARFIP2, S100A8, HAGH, BLTP2, DDX1, HGD, ARL6IP4, PHF23, CTU2, SNF8, PSMA5, TVP23A, AARSD1, NDUFB8, CTSD, NIPSNAP1, LINC00545, TUBA4A, ASGR2, TUFM,
CDC37, TUBG2, PSMD4, WDR46, GBP7, MTIF2, TTLL12, PRMT5, SURF1, EFNA3, NDUFS2, ITGB1BP1, ARL4D, NUDC, NCKIPSD, MAP2K2, MAPT, TRPM2, HCAR1, POLR3H, PIN1P1, PIN1, CUEDC2, CCM2, CHCHD4,
OTUB1, OAZ2, GMPR2, MAP1A, PPP1R12C, SLCO4A1, TIMM17A, NDUFA8, FLVCR1-DT, C19orf47, LOC148413, SLC25A11, UNC5CL, MRPS18A, CFHR4, GPR108, ATP5MC2, EOLA1, IMP4, XIST, ATP5MC1, SLC4A1AP, METTL21C, HSD11B1, ELOC,
MRPL27, EMC4, GPR21, NDUFV1, PLAC8, HYAL3, CTNNBL1, ASPHD1, CHAF1A, HAUS7, GPR174, GGNBP2, LAMA2, RUVBL2, ZMYND8, MRPL18, EGLN2, NIP7, TRIM41, NOMO2, ZNF622, SYMPK, KIF1A, PSMC2, VRK3,
ITGB3BP, PMPCA, USE1, EI24, CIDEA, BTBD10, ATP6V1F, ADORA1, MBL1P, TUBA1A, UTP3, LYPLA2, SRP68, TMEM183A, IQCE, LOC407835, BACC1, HSPA8, SLC25A25, COX4I1, TANGO6, RABGGTA, PSMD2, RRP1, AP1B1,
PNKD, TSR3, PINK1, MTCH1, RHCG, RILP, NDUFB2, DNPEP, PELI3, FKBPL, SYCE1, RTN4IP1, GPATCH4, TRMT2B, FSD1, RINL, FAM209B, LOC728470, CARS1, ANXA6, ELAC2, SAP18, ANAPC15, PICK1, TUBA4B,
SLC6A12, CTSA, NLRP2, DPP4, AARS1, UBL7, TMT1B, VSTM1, NEDD8, OR4C12, PSMB5, MOAP1, MYOM2, CIDEC, HDDC3, AURKAIP1, GNMT, MECR, LOC90784, VPS33B, COXFA4, CWC27, PPIAP31, WDR45, LINC00552,
FLAD1, VCL, CRELD1, PP12613, THAP4, SNX17, KHDC1, FBXW5, CIAO1, PNMA8B, MRPS22, KHDC1L, BCAS3, PGD, ABHD17A, FBXO33, PIN4, ST3GAL1, LTAP1, RMND5B, GNB1L, LCP2, NIT1, GBA1LP, FAM32A,
PPM1G, NME1, ARG2, NOMO1, FAM89B, UBE2D4, ATP5PF, MRPL41, CLPTM1, BYSL, SH2D1B, CAPNS1, UQCR10, TWNK, CIDECP1, LOC100289026, VPS13D, MRPL17, UBXN6, CCDC137, EMC3, RUSC2, TRPC4AP, FIBP, CDIP1,
FLOT1, LONP1, MAD1L1, SNX21, MDH1, ACSF3, MOB2, NFKBIB, SLC35B1, HBQ1, RAB5IF, NTMT1, NIF3L1, TEDC1, LSM10, SDF2, GBA1, UQCRFS1, PNMA6A, NARF, ARL2, MPV17, PGP, CYTH2, GNA14,
PFKP, NRBF2, HEXB, PSAP, RANGAP1, MRPL4, NR1H2, NAA80, FH, ZNF597, SLC25A5, GPR137, MLST8, CHMP4A, CSTPP1, SLX9P1, ZNF497, NF2, NDUFS5, B3GAT3, EIF2B2, SLC6A8, DAPK3, PSMG3-AS1, RNF167,
PPP1R3F, SMUG1, EIF4H, RUBCN, S100A9, PSMC1P4, TOMM5, PLA2G6, MAP2K5, PRELID1P1, POP4, RASD1, GET3, MRPL12, CDC123, GABARAPL1, EDDM3A, PRPF19, TCF25, TRIM51EP, TGFB3, NOP16, MAP7D1, PEX14, SAMM50,
NDEL1, DOHH, HPF1, RELL2, OPRD1, MPND, SAMD4B, TACO1, TRAP1, NELFB, NME7, LAIR2, MICOS10, ETF1, FARSA, ATP6V0D1, MCOLN1, BPHL, RNASEH2B, HRAS, MAGED2, MCF2L-AS1, UNC5B-AS1, UROD, YIPF3,
CRTAC1, LYNX1, C6orf136, RAD23A, MTFP1, FAHD1, SKIC2, LSG1, TIMM10, DNM1L, TRARG1, NDUFA13, TNNT2, DHRS11, STOML2, OXSM, GLRX2, WNT7A, GJD2, SLC33A2, PSCA, AZIN2, PPIE, HCCS, SERP2,
HES6, UQCC1, NFIC, NDUFAF1, HAX1, RABEPK, TAX1BP1, NPLOC4, DHRS7B, NDUFS6, PXDNL, RTN2, SACK1D, MRPL22, PSMC6, LRRC8E, BOD1L2, AP5Z1, ACOT4, NDUFA12, STMN3, CYP4F35P, FNDC4, KEAP1, DPAGT1,
CLTA, LY6K, FMO3, PEMT, POPDC3, SLC25A5P1, SNU13, CCDC86, FES, AHCY, TUBG1, CDK5, UNC119, AVPI1, STK4, FJX1, CEND1, LOC388955, L3MBTL2, GSTO1, RRS1, MANBAL, RAB4B, DCTN3, POLR3B,
FAM50A, EIF3K, NRDC, PSMB6, TUBGCP5, AP2M1, UQCRC1, CCNDBP1, NUF2, PRELP, PTCD1, ABCF3, GNL1, GPS2, NDUFB3, HGS, SRL, DLD, NOP2, TMEM203, ATG13, PSMD14, GATB, GOLGA2, BCL2L2,
U2AF1L4, SOST, PHB1, TTC9C, REX1BD, ATP5F1B, TRIM51G, HOOK2, SDHB, RANBP2, ISY1, IFTAP, AMDHD2, SUPT5H, PEF1, MRPL14, DCSTAMP, CD163L1, GFUS, RETREG2, APEH, LOC100133150, VAPB, DBNL, SLU7,
PCYT2, ASNS, NSFL1C, GPR20, COMMD9, TWF2, LAGE3, MTX2, ABHD17AP3, ECM1, CALHM2, UBR4, NDUFAB1, BICDL2, CLPTM1L, FUZ, HABP4, DDOST, NDUFS3, NME2, CTSL, SERF1A, ATP1A4, CDK10, DCTN1,
NBAS, LRP5L, EIF4E1B, MTX1, SERTAD1, CD2BP2, AMPH, TIMM13, PSMB7, FAM95C, KIFAP3, DDX41, AMPD2, UQCRHL, GRHPR, BTNL10P, NTHL1, CCNQ, GPS1, SLC25A4, NDUFV2, STAC2, BAP1, ATG101, CDK1,
PSMC1, RHOV, THYN1, RPS26, COA8, LYRM4, GLRX5, LOC100126784, ABHD12, RNF8, COX7A2, KANSL1-AS1, GLS2, MRPS18C, PTGS1, LUZP1, EIF4G1, NUDT22, PRB2, LDHA, MRM2, IER3, CUL1, EIF2B5, ZC3HC1,
STKLD1, COX7A1, THOC5, PKP3, OAZ1, PSMA4, SF3A3, SPAG7, SDHAF2, ATP5F1A, PTGR1, TTI1, LAMTOR2, FASTKD4, IVD, KCNAB2, FCRLB, FIG4, CACNG6, OTUD3, CDK11A, LOC642441, HEXIM1, MEGF8, OCIAD2,
TUBA8, EMC8, TBCC, MAPK8IP2, TRMT1, ING1, TSFM, SCYL1, NECAB3, ANXA4, ARL3, CRYGA, PITRM1, ALAD, EFCAB5, MRPL36, CFAP36, POFUT4, HNRNPUL2, PAIP2, ATP6V1A, CCKBR, DHRS7, PGS1, CORO7,
ATG5, PTPN5, BCAP31, KATNB1, VPS16, PMVK, HDDC2, NME5, ADCK1, MLYCD, CRYGN, STX4, VPS25, NME2P1, MRPL38, TCTA, DBNDD1, SRPRA, CTSL3P, NDUFB6, CCDC25, RNF123, MRPL9, DACT3, PSMC1P9,
MRPS7, LOC729164, NDUFB10, NUDT9, MPI, MED10, AP4M1, PLEKHM2, ARPC5L, MPO, LINC00839, PLEKHB2, P2RX6, RNF25, LOC283788, ABCB9, SLC17A5, CFAP20, TCEANC2, RHBDL3, NR1H3, HSPA12A, MRPL51, FAHD2A, DNASE1L1,
DCTN2, ZNF513, KIF1C, KDM4A, PSMD7, SAT2, TCOF1, SF3B2, SLC61A1, ARHGEF4, KCNC3, UQCRH, TRMU, ADAP1, POU3F1, COX11, RNA28S5, CRYBB1, LAMB3, BUD31, TARS2, COX8A, BCKDK, CNPY3, FN3KRP,
SLC24A2, NSMCE2, CYP2E1, GNG3, YME1L1, COLGALT2, CCDC124, ATP13A1, ZBED11, NSRP1, CDKN2D, CES5A, BOLA1, UBA1, TMEM244, ITSN1, CIAPIN1, CHCHD10, NAA20, IGFBP6, TG, ATR, TOPBP1, COA6, PPIA,
DNAJA2, MARS1, DPCD, PCMT1, BTBD6, ENDOV, COPS7A, EBNA1BP2, GSTO2, SRD5A2, NOP56, PDZD7, BCAS4, POLR3K, XPO6, AP3D1, TSLIG3A, VWA2, MAN2B2, MFN2, COPS9, POLR1C, CAMK1G, PAF1, PHKG2,
SLC25A19, YKT6, AIFM1, NDUFS8, FBXL15, CLEC2L, DNAJB2, EXOSC5, WWC2-AS2, SLC25A52, LOC729732, SKIC8, DEF8, RNF145, PRDX5, DPP7, PWP2, ENO1, VPS39, TIAM2, RAB11FIP5, RPS19BP1, BAG6, CHMP4B, RARRES1,
CCDC34, HMOX2, ATP13A2, CISD1, ZKSCAN3, ASPNAT, CCER2, ZNFX1, ATP5MF, GAA, FLOT2, TPGS1, MRPL24, DUXAP10, TCP1, KNSTRN, LPAR3, PRPS1, NR2E3, MRTO4, DNAJC7, ANKRD37, BRF2, APBB1, NEDD9,
SNUPN, TUBGCP2, THEMIS2, ANKRD62, XKR9, SLC25A26, SAP30L, ADD1, LOC100128775, CCND3, HBA1, DDRGK1, ZC3H15, ABCA3, FDPS, DEF6, COX5B, CDKN2C, GOLGB1, DDT, NCBP2AS2, IFITM10, ERGIC3, TBC1D7, KGD4,
MALSU1, ADPRS, OXA1L, HECA, LMOD3, ACAT1, NAA10, EIF3IP1, SLC35E3, SLC25A12, MKRN1, PSME3IP1, ANKRD16, ARRDC2, EIF2S1, GMPPA, HPS6, TMEM191C, VTI1B, CCDC51, P2RX6P, NDUFA9, CGREF1, SNX11, GAK,
C16orf78, PPIAL4A, FAIM2, FAM219B, IDH3G, BUD23, HEXA, COL6A2, TOMM22, NEFM, FTH1, CEP250, TMEM126A, PMM1, SPMIP6, EEPD1, GIPC1, DCTD, BHMT, FIZ1, LOC100132831, BET1L, IKZF1, NANS, EFTUD2,
MAPDA, ADCK2, MRPS9, CMTR1, MAP3K8, C1orf216, RPP40, FLYWCH1, MLF2, ZER1, RNF216, ETV4, LOC100288570, KDELR3, PAOX, GAR1, ACAA1, FADS3, KCNN4, PSME3, PCSK2, TRAPPC3, CAMK2G, FAM90A1, SDHAP1,
GPKOW, ENTPD4, STOML1, FIS1, SEC13, CYB561D2, FBXO48, IDH3B, RALY, TAF6, SORL1, KCNJ8, ILRUN, DCTN6, RAP2A, WDR41, ETFA, TM7SF3, TMLHE, PSMD1, RALB, MDH2, PTGES2, EIF3I, ZMAT5,
ADCY5, SPHK2, ATP6AP1, CSNK2A2, TSSC4, USO1, MRPS11, PGAM1P8, PTRHD1, YIPF1, ATG16L2, MYH7B, ATP5PO, MRPL40, BLOC1S1, GNA15, AFAP1-AS1, TSLIG3C, PDAP1, DHRS4, LSM4, TAGLN3, MORF4L1, SPC24, ECHS1,
DPP8, NUDT6, STEAP1, ANAPC11, YARS1, TRAPPC2L, ATP1A1, BCL7B, CFAP410, BABAM1, ACTR1A, LRRC66, GPX1P1, NOSIP, COPS6, CAPN1, ADCY6, BMS1, MRPS23, DIO3OS, PSMB3, TPI1P2, BEND5, VPS11, RAPGEF1,
CHCHD3, STARD3, DVL1, TMEM161A, CACNG8, PPP2R3C, ERG28, NAA11, PCDHB6, WNT16, NDUFB9, MIR31HG, MMAB, MATK, TOX4, SMYD5, AKR1B1, ITPA, ZNF25, ARMC10, DPY19L1, PET100, RTCB, NDUFAF5, AAMP,
MRFAP1, BRK1, DIS3L, CUL9, DALRD3, CYCS, BTBD2, GDAP1L1, DMAP1, PNMA3, DNAJA1, DGUOK, DRG1, RTN4, GBA2, ZBTB17, PRMT7, PIGS, TUBB8, CHMP2A, ZMYND19, MFSD12, SBSN, SUOX, DDIT3,
TBX15, LMAN2, RNASEK, ZDHHC3, ASB1, EID2, PDE6H, RPUSD4, SELENOH, GEMIN8P4, HIKESHI, PUS1, SLC31A1, SCN4B, SCAMP3, UTP4, PDXK, CFAP46, SUCLG1, PGK1, PCDHB2, NKAPL, CHGA, CEP15, PRDX2,
GABARAPL3, CYC1, ELFN1, UFC1, MGC45800, ATP5MK, MTLN, G6PD, PLXDC1, COG8, PIGO, CCNH, MAD2L1BP, KCNA3, VPS33A, FAM135B, TECTA, TNFAIP1, SERGEF, RBM20, QRICH2, HTRA2, DNAI7, SLC47A1, LRSAM1,
LIPC, LINC01554, TECPR1, SART1, MFGE8, WBP2, FEZ2, DNAJA3, PVR, HILPDA, ZBTB4, PAAF1, WDR24, ZFAND2A, CA7, RUNDC3A, EML1, PPP1R7, MGST3, TIMM17B, CRPPA, ANKRD20A12P, ASPM, KIF6, DRP2,
FKBP1B, FKBP2, HMG20A, CABYR, SEC16B, HMGA1, GOLGA6L1, QARS, ANKRD9, TIMM44, HIGD1A, SRSF9, DPM1, SGSM2, GMPPB, TMED9, ANKRD20A9P, CHRNA1, WNT2, AIFM3, TSPAN17, CYBC1, HHATL, ALKBH3, TIMM21,
WFDC2

Low expression (494):
RASA4CP, RHOD, CYP4A11, XRCC3, NTN3, IFNA1, TP53, SCGB2B2, OR4F3, KLF11, RNASE4, SYCN, SEMA4B, KCNQ4, PRY2, TAS1R1, OXT, PAQR7, CEL, ELOA3P, SYCP1, UGT2B10, TAS2R30, GFI1B, ALG10,
SMG1P5, S1PR3, LINC01556, MYBPC3, MUC3A, ASIP, OR13C8, CLDN6, UVSSA, ABCA4, LGALS7, MB, MYEOV, BHLHA15, OR2H2, ADAT3, DEFB104A, CXCR1, SUPT20H, TMEM168, LEFTY2, SERINC4, TAT, CELA2B, CDK2,
ANKLE1, MTNR1A, CCDC163, NBR2, ZACN, PGBDF, C4BPA, TMEM38B, SPATA25, CCIN, PNN, NOBOX, OR4X2, CCNJL, GLI1, CSHL1, WRN, LINGO4, NXT1, ZNF311, UGT2B15, CIMAP1A, FAM167A-AS1, SLC6A18, GLIS2,
PTGDR, NME3, CALHM3, KRTAP3-2, PTH2, WFDC8, TMPRSS15, MUC6, OSMR, COL6A3, OR6C74, ARHGEF5, CYP4V2, ZNF264, POM121L4P, TTC22, XPNPEP2, PPP1R10, TLR10, CYP2A13, RAX, ONECUT1, OR6C2, MAGEA10, ZNF703,
ELK3, PRRG2, MYL2, PDE6G, VESTAR, ZNF792, C6orf132, CLCNKB, AXDND1, TMEM102, LOC284600, TSGA13, TBX6, PTCRA, LCN6, C1QTNF12, LOC100129478, RNF151, SCN5A, MIR646HG, MARCHF10, PELI2, GJA10, DKKL1, P2RY8,
P2RX2, ZNF614, MINPP1, CFAP107, LINC02694, ZNF474, RASSF3, PLAC4, P2RX3, ALG5, FCN3, ITIH6, ZFP28, OTOP2, PRR23A, PAGE1, FOXE1, IL18BP, AOC1, LCN8, KLK2, EEF1AKMT3, LCE2A, FLJ38576, LGALS7B,
HTR6, DEFB135, OR8G2P, TMPRSS11E, DDX11L2, GPX2, SMTNL2, GRIN2D, GPR39, RPGRIP1, FPR2, ASB10, IL38, OR6M1, SHOX2, LENG8, PLA2G2C, OR1S1, SSTR4, RFX1, PPP1R27, C20orf181, OR5H1, KRTAP2-3, PRR5-ARHGAP8,
OBP2B, SEPTIN14, TREX2, VHRT, THOC6, NXF2, OR5C1, TRHR, KISS1, HROB, MOGAT3, SERPINB9P1, MAP3K1, TMEM185B, RLN2, PLEKHN1, ACTG1P4, PLA2G4F, PGK2, TMSB4Y, TTTY15, C3orf70, TXLNGY, RPS4Y2, FGF4,
SSX5, SLC17A9, C16orf82, CLDN19, SEPSECS, DPRX, USP9Y, PPY2P, UTY, KRTAP10-10, OR2A12, TCF23, LCE6A, AQP5, LMX1B, H1-0, TADA1, FAM180A, TRIM16, NUTM2E, LRRC10, DCAF8L1, OR4F21, KDM5D, E2F2,
PLEKHG7, TMEM87B, UGT2B28, C9orf50, FXYD3, ADGRF5P1, LINC02693, CTRC, WDR44, PIGA, PRSS47P, SP6, ITGAD, TET1, ADIG, ALX1, NOTUM, CEACAM16, MAMSTR, ALPP, LOC90246, PSPH, EFNA2, ATP1A1-AS1, FCRL6,
TAS2R1, TENT5B, ABCG1, WNK4, CEACAM4, IL12RB1, GPR146, ZNF16, PCNX4, RPL30, FAM201B, SF1, KLRA1P, PTPN23, SLC23A3, RIPPLY1, ZNF678, CPN1, KIF18B, KRTAP10-6, CEACAM1, MGAT1, ZBTB10, ZG16B, ARSI,
PHF12, OR2T5, COL5A1, SLC36A3, CGB2, PRDM13, GRB7, LGALS12, TROAP, ZBTB42, C4BPB, SLC22A6, HCAR2, SIGLEC15, ZSWIM5, AMBP, EPB42, AMIGO3, CDKN2A-AS1, TERT, ZNF33B, GJA5, CCDC166, TRAF3IP2, TASOR,
RIPK1, LOC100128398, ZNF843, PROX2, TMCO2, MAJIN, MIR1-1HG, FFAR2, POFUT2, ZNF253, CD19, NAPSA, LRRC61, B4GALT1, MGC12916, MAS1L, LOC100240735, TMED10, GATA6, RPS4Y1, SLC30A2, MYBL2, NLGN4Y, FCAMR, MORC4,
ZNF558, HMCN2, SOCS1, CEP128, KDM5A, FOXN4, LOC100132644, ADRA2B, DDX3Y, RXFP3, BATF, TAS2R43, EIF1AY, ZNF66, OPN1LW, KCNV2, PAX9, ESRP2, TSACC, GZMA, ASMTL-AS1, SIGLEC17P, PSG7, AQP10, DNAH3,
QSER1, OR10A4, IPMK, CLDN23, CCL15, OLIG3, GPR37L1, MRGPRX4, RNASE13, FAM131C, TPSG1, SP3, CACFD1, WDR81, PILRA, OR2Y1, FUT6, FAM181A, OR52R1, CIMAP2, DNAI1, ZNF732, RPE65, ZNF623, ADAMTSL5,
PLA2G12A, PARP10, LINC01565, ZNF805, POLR2J2, KRT32, ZNF101, GRHL3, GPR27, PRSS22, ZNF19, TRIM8, CTNNB1, FLYWCH2, NXNL1, MC3R, LENG9, TMIGD2, ZAR1L, FBXL13, USP27X-DT, ZNF138, FGFBP1, LINC01278, ZNF268,
KLRC1, NR5A2, FAM163A, NYX, MYL11, RBBP8NL, TNFRSF18, SPDL1, ZNF569, ASB9, RTP2, VWA7, CHRND, FCN1, BARHL1, GLIS3-AS1, KCNJ5, MATN1, STRN3, LINC00938, IFNA16, OR8U9, MYOG, DCHS1, CASK,
CLCF1, ZMYM4, GDF6, CYAT1, SLC67A1-AS, SCYL2, OR5F1, SEPHS1, MROH6, OR1F2P, BTBD17, CDHR5, UNCX, ESPN, ZNF846, ZNF254, SIGLEC7, INSL4, ELN, ALDH3A1, OR2T1, FGD2, MYCL, OR13J1, MCCD1,
OR11A1, BTBD19, HTR3C, CT45A6, SCTR, LTA, SVOPL, SLC4A1, RAB38, LOC79999, SLC13A4, CLCA1, CXCR3, FUBP3, SPATC1, DCLRE1B, SLC16A9, ZNF93, DSCR10, HGC6.3, LCE2D, BARX1, KRTAP10-7, GJB2, CCDC15,
FAM90A27P, PLIN1, TTTY14, DNAH17, ZNF572, KBTBD13, SIRPD, ZDHHC19, OR5B21, LONRF3, ERI2, TMEM89, C11orf21, VLDLR-AS1, ZNF548, DERL3, FGF3, USP37, WNT7B
